Organism: Homo sapiens
Source: Enrichr library huMAP
Set type: proteins that physically interact with the named protein or belong to its complex
Resource: http://proteincomplexes.org/

Genes (22):
THRAP3, SRRT, PABPN1, SRSF1, PRPF40A, MKRN1, ZC3H14, BCLAF1, SRSF4, SRRM2, RBM39, PNN, PRPF8, TRA2B, EFTUD2, SRSF2, SRSF7, SRSF3, RBM25, SRSF6, SRSF8, CLK2

Gene set: SRSF9
